Organism: Homo sapiens
Source: BloodGen3 blood transcription modules
Method: co-expression across 16 blood transcriptome conditions

Genes (18):
ATIC, BIN1, CCND2, DCUN1D4, DDX10, EHBP1, HLTF, IGIP, L3MBTL3, HS.145049, NUP155, PIGN, POGLUT1, RALGAPA1, RTTN, ZBTB4, ZCCHC14, ZNF512

Module: M15.93
Module aggregate: A1
